Relations of Homo sapiens STOML2 in MSigDB transcription factor motif sets, through Pathway Commons

STOML2 has its expression controlled by ALX1; AR; CEBPA; ELK1; ESR1; ETS1; FOXA1; FOXD3; FOXF2; FOXI1; FOXJ2; FOXL1; FOXO4; HNF4A; HOXA4; ITGAL; JUN; MECOM; MEF2A; NR1H4; NR2F2; ONECUT1; PAX4; PAX6; PITX2.
STOML2 has its expression controlled by POU1F1; POU2F1; POU6F1; PPARA; PTF1A; REPIN1; RFX1; TFAP4; TRAF4; ZEB1.